Organism: Mus musculus
Source: miEAA, NPInter mature

microRNAs (6):
- mmu-miR-134-5p
- mmu-miR-1a-3p
- mmu-miR-206-3p
- mmu-miR-217-5p
- mmu-miR-140-5p
- mmu-miR-876-5p

microRNA set: NONMMUG016719
